Organism: Saccharomyces cerevisiae S288C
Source: Gene Ontology annotations
Aspect: molecular function
Evidence codes: IEA electronic annotation

Genes annotated directly (2):
- YHB1 (flavohemoglobin): enables, IEA
- YNL234W (uncharacterized protein): enables, IEA

GO term: oxygen binding
Binding to oxygen (O2).
Identifier: GO:0019825
Parent terms: is a small molecule binding
